GO term: postsynaptic specialization organization
Species: Danio rerio
Database: Gene Ontology annotations
Description: A process that results in the assembly, arrangement of constituent parts, or disassembly of a postsynaptic specialization, a structure that lies adjacent to the cytoplasmic face of the postsynaptic membrane.
Identifier: GO:0099084
Synonyms: post synaptic specialization organization; post-synaptic specialization organization; postsynaptic specialization organisation
Parent terms: is a organelle organization; part of postsynapse organization
Child terms with annotated genes: postsynaptic density organization (11); postsynaptic specialization assembly (4)
Aspect: biological process
Evidence codes: IBA biological aspect of ancestor

Genes annotated directly (1):
- cnksr2b (connector enhancer of kinase suppressor of Ras 2b): involved in, IBA

Further genes annotated to more specific terms (11):
nrxn1a dlg2 nrxn3a nrxn1b dlg1a dlg4b tmem108 dlg1b nrxn3b lrrc4.1 lrrc4.2
